GO term: neurotransmitter transmembrane transporter activity
Species: Rattus norvegicus
Database: Gene Ontology annotations
Description: Enables the directed movement of a neurotransmitter into, out of or within a cell, or between cells. Neurotransmitters are any chemical substance that is capable of transmitting (or inhibiting the transmission of) a nerve impulse from a neuron to another cell.
Identifier: GO:0005326
Parent terms: is a transmembrane transporter activity
Child terms with annotated genes: acetylcholine transmembrane transporter activity (4); neurotransmitter:sodium symporter activity (1)
Aspect: molecular function
Evidence codes: IBA biological aspect of ancestor; IDA direct assay; IEA electronic annotation; ISO sequence orthology; ISS sequence or structural similarity; NAS non-traceable author statement

Genes annotated directly (10):
- Cltb (clathrin, light chain B): enables, NAS PMID:3563513
- Slc17a6 (solute carrier family 17 member 6): enables, IBA
- Slc17a7 (solute carrier family 17 member 7): enables, IBA
- Slc17a8 (solute carrier family 17 member 8): enables, IBA
- Slc22a1 (solute carrier family 22 member 1): enables, IDA PMID:15662044; IDA PMID:16581093; IEA; ISO
- Slc22a2 (solute carrier family 22 member 2): enables, IDA PMID:16581093; IDA PMID:9812985; ISO
- Slc22a3 (solute carrier family 22 member 3): enables, IDA PMID:16581093; IEA; ISO
- Slc28a2 (solute carrier family 28 member 2): enables, ISO
- Slc29a2 (solute carrier family 29 member 2): enables, ISO
- Slc29a3 (solute carrier family 29 member 3): enables, ISS; ISO

Genes annotated directly: enables, IEA; ISO (6):
- Slc6a4 (solute carrier family 6 member 4)
- Slc29a4 (solute carrier family 29 member 4)
- Slc29a1 (solute carrier family 29 member 1)
- Slc6a3 (solute carrier family 6 member 3)
- Slc6a2 (solute carrier family 6 member 2)
- Cplx3 (complexin 3)

Further genes annotated to more specific terms (2):
Slc18a3, Slc22a4
